Compounds and their targets, DGIdb
Organism: Homo sapiens

PHENIRAMINE: HRH1 (TEND, TTD, TdgClinicalTrial)
AZATADINE: HRH1 (TEND, TTD, TdgClinicalTrial)
BUCLIZINE: HRH1 (TEND, TTD, TdgClinicalTrial); CHRM1 (TEND, TdgClinicalTrial)
CARBINOXAMINE: HRH1 (TEND, TTD, TdgClinicalTrial); CHRM1 (TEND, TdgClinicalTrial)
DIPHENYLPYRALINE: HRH1 (TEND, TTD, TdgClinicalTrial); CYP2D6 (DTC)
BROMPHENIRAMINE: HRH1 (TEND, TTD, TdgClinicalTrial); EHMT2 (DTC)
LEVOCABASTINE: HRH1 (TEND, TTD, TdgClinicalTrial); NTSR2 (agonist; GuideToPharmacology)
NOBERASTINE: HRH1 (TTD)
(S)-(+)-Dimethindene maleate: HRH1 (TTD)
OBE-101: HRH1 (TTD)
CAREBASTINE: HRH1 (TTD)
LY-2624803: HRH1 (TTD)
E-4716: HRH1 (TTD)
Citalopram derivative 1: HRH1 (TTD); SLC6A4 (TTD)
PMID29334795-Compound-61: HRH1 (TTD); SLC6A4 (TTD)
Piperidine derivative 1: HRH1 (TTD); SLC6A4 (TTD)
VAPITADINE: HRH1 (TTD, TdgClinicalTrial)
UR-PG131A: HRH1 (agonist; GuideToPharmacology)
DIMETHYLHISTAPRODIFEN: HRH1 (agonist; GuideToPharmacology)
UR-PG153: HRH1 (agonist; GuideToPharmacology)
METHYLHISTAPRODIFEN: HRH1 (agonist; GuideToPharmacology)
UR-PG55B: HRH1 (agonist; GuideToPharmacology)
2-(3-CHLOROPHENYL)HISTAMINE: HRH1 (agonist; GuideToPharmacology)
2-(3-IODOPHENYL)HISTAMINE: HRH1 (agonist; GuideToPharmacology)
HISTAPRODIFEN: HRH1 (agonist; GuideToPharmacology)
2-PYRIDYLETHYLAMINE: HRH1 (agonist; GuideToPharmacology)
2-(2-THIAZOLYL)ETHANAMINE: HRH1 (agonist; GuideToPharmacology)
UR-PG146: HRH1 (agonist; GuideToPharmacology); HRH2 (agonist; GuideToPharmacology)
BILASTINE: HRH1 (inhibitor, inverse agonist; ChEMBL, GuideToPharmacology)
AZATADINE MALEATE: HRH1 (inhibitor; ChEMBL)
BUCLIZINE HYDROCHLORIDE: HRH1 (inhibitor; ChEMBL)
EMEDASTINE DIFUMARATE: HRH1 (inhibitor; ChEMBL)
DIPHENHYDRAMINE CITRATE: HRH1 (inhibitor; ChEMBL)
PHENIRAMINE MALEATE: HRH1 (inhibitor; ChEMBL)
PROPIOMAZINE HYDROCHLORIDE: HRH1 (inhibitor; ChEMBL)
THENALIDINE: HRH1 (inhibitor; ChEMBL)
EPINASTINE HYDROCHLORIDE: HRH1 (inhibitor; ChEMBL)
BROMPHENIRAMINE MALEATE: HRH1 (inhibitor; ChEMBL)
TRIPELENNAMINE CITRATE: HRH1 (inhibitor; ChEMBL)
LY2624803: HRH1 (inhibitor; ChEMBL)
